Term: glucosephosphate dehydrogenase deficiency
Species: Homo sapiens
Database: DISEASES (Jensen lab), knowledge channel; confidence from 1 to 5
Description: A carbohydrate metabolic disorder that is characterized by abnormally low levels of glucose-6-phosphate dehydrogenase (abbreviated G6PD or G6PDH).
Identifier: DOID:2862
Synonyms: deficiency of G-6PD; deficiency of glucose 6 phosphate dehydrogenase; G6PD deficiencies; G6PD Deficiency; Glucose-6-Phosphate Dehydrogenase Deficiencies; Glucose 6 Phosphate Dehydrogenase Deficiency
Parent terms: is a carbohydrate metabolic disorder; is a congenital hemolytic anemia

Genes annotated directly (1):
- G6PD (glucose-6-phosphate dehydrogenase): confidence 5, MedlinePlus
